Epithelial cell, Skin
Homo sapiens, singleCellBase

Subtypes: Injured epithelium
Papers: Single-cell RNA sequencing reveals cell type-specific HPV expression in hyperplastic skin lesions
Tissue: Skin

Markers, PMID 31425970 (10):
RPS17, GJB2, S100A9, GAPDH, SERPINB4, MT1E, MT1G, RPL36A, KRT6A, SERPINB3
